Organism: Homo sapiens
Source: Harmonizome dataset TargetScan Predicted Nonconserved microRNA Targets
Set type: microRNA
Association: target gene-microRNA associations predicted using nonconserved miRNA seed sequences
Measurement: association by computational motif search

Genes (102):
ALDH1A3 GRIN2A TCF15 NCAPH PLXNA1 DEDD2 MRPL55 STX4 CYSRT1 CIMAP2 FAM156A SLC9D1 FAM156B PREX1 CSPG4 IGF2BP1 RPUSD4 TBC1D13 RPL10 IL25 PRDM8 CTU2 ZMAT3 ACAD10 PITPNA
ALPI VSTM4 MAFB SMAP2 PM20D1 CDK5R2 NEU1 RBM19 NSMCE3 B3GALT6 MARVELD1 EBI3 CEACAM4 C1orf159 BICRA ZNF524 KCNK5 CARD10 INPPL1 ELFN1 PRRG1 KLHDC7A HIC1 REXO1L1P RBPMS2
FADD NATD1 HOXB9 ACVRL1 KEAP1 TEX22 FRMD8 TRABD2B SERPINF2 STAU1 CBX7 KLC1 KANK2 ADGRA2 IFT38 GPR78 MECP2 RAX2 TELO2 NFIC RFX1 TRIM7 PCARE MINDY2 SOCS3
LRRC10B DNAJC3 KCTD5 ENTPD6 PHYHIP BAAT RARA LMBR1 MUCL3 CYTH4 MVB12B APOL4 ZNF512B SURF6 ICOS KBTBD12 PTPRE FAM234A ERG DLX6 TSC22D1 LEPROTL1 NDP GRK3 GPR83
PLEKHM1 SEPTIN8

Gene list: hsa-miR-4449
Link: http://www.targetscan.org/cgi-bin/targetscan/vert_70/targetscan.cgi?mirg=hsa-miR-4449
